Organism: Homo sapiens
Source: miEAA, miRPathDB GO Biological process mature

microRNAs (24):
- hsa-miR-23b-3p
- hsa-miR-29a-3p
- hsa-miR-107
- hsa-miR-200b-3p
- hsa-miR-29b-3p
- hsa-miR-2277-5p
- hsa-miR-196b-3p
- hsa-miR-126-3p
- hsa-miR-27b-3p
- hsa-miR-27a-3p
- hsa-miR-34a-5p
- hsa-miR-935
- hsa-miR-1179
- hsa-miR-222-3p
- hsa-miR-145-5p
- hsa-miR-200c-3p
- hsa-miR-135a-5p
- hsa-miR-26a-5p
- hsa-miR-9-5p
- hsa-miR-26b-5p
- hsa-miR-663a
- hsa-miR-223-3p
- hsa-miR-124-3p
- hsa-miR-200a-3p

microRNA set: cellular response to hydrogen peroxide
